microRNA set: Cmklr1
Species: Mus musculus
Database: miEAA, miRTarBase mature

microRNAs (4):
mmu-miR-10a-5p, mmu-miR-10b-5p, mmu-miR-1912-3p, mmu-miR-874-3p
